Cebpb (CCAAT/enhancer binding protein beta) (part 6 of 8)
Mus musculus, UniBind robust binding sites

Method: ChIP-seq peaks with a well-placed motif match, within 1000 bases of a transcription start site; from most of the collection's experiments

Genes with a site, most supported first, continued:
Ndufa5, Calu, Mir96, Mir183, Zc3hc1, ENSMUSG00000086542, Gm13844, Slc37a3, ENSMUSG00000103042, ENSMUSG00000104326, 2010310C07Rik, Or10ac1, Or2q1, AI854703, ENSMUSG00000107916, Skap2, Gm44077, ENSMUSG00000108283, Gm44130, ENSMUSG00000107440, Eva1a, Mrpl53, ENSMUSG00000087578, Actg2, Cyp26b1,
Gm44152, 4930590J08Rik, A730049H05Rik, Gm43953, Gm44171, Gm16433, Edem1, Camk1, Or13a1, Ret, Cacna1c, Dcp1b, Kdm5a, ENSMUSG00000055818, Ntf3, Parp11, Gm44056, Tmem52b, Gm44828, Gm44958, Sox5os3, Sspn, Oscar, Lilra5, Isoc2b,
U2af2, ENSMUSG00000110105, ENSMUSG00000110243, Zfp324, Chmp2a, Sult2a-ps3, Kptn, Dhx34, Gm45510, Ercc1, Gm45167, Relb, Gm15465, Gm29763, Nlrp4a, Gm52980, Gm44699, Zfp27, Mir7668, Zfp14, Tbcb, Polr2i, ENSMUSG00000108737, Zfp819, Siglece,
Vrk3, Zfp473, Med25, Slc6a21, Saal1, Tsg101, Nsmce3, ENSMUSG00000109329, Nr2f2, Gm44811, A730056A06Rik, Gm44639, Rlbp1, Furin, Gm15880, Gm44967, Gm45845, Adamtsl3, ENSMUSG00000109383, Gm44530, Relt, Or55b4, Or52b4, ENSMUSG00000052749, Usp17le,
ENSMUSG00000099803, Rassf10, Gm18780, Gm15500, Vps35l, Knop1, Iqck, Acsm5, Gm27991, Gm44663, Xpo6, ENSMUSG00000108382, Qprt, Zfp689, B130055M24Rik, Gm39090, ENSMUSG00000077283, ENSMUSG00000110282, Uros, Bccip, BC024386, Sigirr, Irf7, Tspan32os, R74862,
LTO1, Bc1, Tgfbr3l, Gm44789, Gm44786, Mir1968, Slc25a15, Gm15346, Gm31045, Rnf170, ENSMUSG00000084524, ENSMUSG00000109880, Gm45481, ENSMUSG00000109899, Hpf1, Fcho1, Ap1m1, Hmgxb4, Gm45430, Gm45538, Dnajb1, Gm50464, Fbxw9, A230103J11Rik, Wdr83,
Wdr83os, Cks1brt, Gm5118, Zfp423, Rpgrip1l, Fto, Gm45727, Gm45766, Arl2bp, Gm31224, Gm31036, Slc38a7, Gm10629, Pdf, Psmd7, Ctrb1, Gm20694, ENSMUSG00000110453, Meak7, Zdhhc7, Aprt, A530010L16Rik, Mmp3, 1700019J19Rik, Kdm4d,
S1pr2, ENSMUSG00000111856, ENSMUSG00000110759, Gm47670, ENSMUSG00000085449, Gm47714, Fli1, Dcps, ENSMUSG00000111573, Or8g54, Gm35177, Hspa8, Gm48740, Trim29, ENSMUSG00000111241, Gm10684, Cadm1, Nxpe2, Poglut3, Gm22304, Gldn, Etfa, Gm37842, ENSMUSG00000111147, Gm36033,
Uchl4, Pclaf, Aph1c, Gm17098, Rnf111, ENSMUSG00000077821, Gm38215, Gm27210, Gm27216, Gm48811, Foxl2, Foxl2os, Manf, Mapkapk3, Gnai2, Klhdc8b, Ccdc71, Nme6, ENSMUSG00000070282, Rtp3, Oxsr1, Cx3cr1, ENSMUSG00000111792, Gm47069, Gm39460,
Gm23323, Wdr45, Gm45208, ENSMUSG00000081898, Rp2, Mcts1, Gm37564, Fate1, Gm23615, ENSMUSG00000081881, Pfn5, Taf1, ENSMUSG00000098968, Hdac8, Uprt, ENSMUSG00000065095, Rnf128, Pak3, Map7d2, Gm15202, ENSMUSG00000097797, Lactb2, ENSMUSG00000101514, Alyreffm3, ENSMUSG00000102762,
Gm38135, ENSMUSG00000099576, Gm29157, ENSMUSG00000100764, Col3a1, ENSMUSG00000105211, Kctd18, Sgo2a, Orc2, Gm15834, Als2, ENSMUSG00000086009, Ccnyl1, Myl1, Ankar, Cxcr2, Glb1l, Stk16, Dnajb2, Speg, Gm15179, Obsl1, ENSMUSG00000100562, Scg2, Gm37262,
Gm38062, Mir6344, Gm37959, Trip12, Fbxo36, Psmd1, ENSMUSG00000101328, Gm15374, Gm29538, ENSMUSG00000099848, 1700067G17Rik, Cops8, Col6a3, Scly, Serpinb12, Rab3gap1, Gm38026, Dars1, Gm37109, Gm37283, Slc60a1, Mir135b, Btg2, Ube2t, Ddx59,
9230116N13Rik, ENSMUSG00000104509, Gm29514, Gm18751, Rbm3-ps, 1700025G04Rik, Gm28792, Tnr, Gm5049, Gm22434, Kifap3, Gm38325, Gm38210, ENSMUSG00000105249, Fcgr4, Usp21, ENSMUSG00000091993, Atp1a2, 4933439K11Rik, Slamf8, Ifi213, Ifi207, Kif26b, Gm24405, ENSMUSG00000102922,
Gm36933, Stum, Mir6904, Gm37134, 9330162B11Rik, Hhat, Gm37027, Cd46, Gm48614, Gm24374, Gm48697, Gm7525, Gm47703, Gm18942, Enpp1, ENSMUSG00000111970, Gm47830, 9330159F19Rik, Gm47704, ENSMUSG00000111293, Gm47857, Grik2, Gm48787, Gm47641, Msl3l2,
ENSMUSG00000093406, Duxf3, D830039M14Rik, Tacr2, Supv3l1, 4930507D05Rik, ENSMUSG00000088674, Atoh7, Egr2, Rsph14, ENSMUSG00000112789, Ddt, Gm867, Icosl, Trappc10, Or1i2, Tpgs1, Fstl3, Sbno2, Cirbp, Efna2, Dot1l, Gipc3, Tle6, BC025920,
Gm5425, ENSMUSG00000111487, Tcp11l2, Rfx4, Fhl4, Tmem263, Gm48307, Gm48126, Eea1, Ccdc59, Mettl25, 4933440J02Rik, ENSMUSG00000112706, Gm19005, Krr1, Cpm, Gm4065, Mir763, Lemd3, ENSMUSG00000112871, Gm35696, Usp15, ENSMUSG00000099088, Gm4129, Lrig3,
Cs, Rps26, Drg1, Tug1, Osbp2, Nudcd3, A730071L15Rik, Hus1, Abca13, ENSMUSG00000073145, Grb10, Aftph, Otx1, Gm12053, Gm12057, B3gnt2, Efemp1, Cimip6, Asb3, Cpeb4, Gm12111, Gm12159, ENSMUSG00000082116, Or2y1c, Or2y10,
Cby3, Zfp354c, Or2y6, Tcf7, 9530068E07Rik, Leap2, Carinh, Rapgef6, Slc36a1, Gm24253, ENSMUSG00000084169, ENSMUSG00000108457, ENSMUSG00000080912, ENSMUSG00000077457, Mir744, Glp2r, Mir6406, Rangrf, Vamp2, Aloxe3, Shbg, Tekt1, Mir6926, Mir132, Mir212,
Coro6, Gm10392, Gm11192, Aldoc, Nf1, Rhot1, Rad51d, Tbx4, Gm26439, Mir21a, Gm11479, Ska2, Prr11, Lpo, Mrps23, Scpep1, ENSMUSG00000085798, Cox11, Mycbpap, ENSMUSG00000089404, Hoxb3, Copz2, Mir152, Krtap4-25, Klhl11,
Kat2a, Cavin1, Coa3, Aoc3, ENSMUSG00000085594, Arhgap27, ENSMUSG00000082706, Mettl2, Cep95, Cd300ld3, Nat9, Gm11731, Endov, A930037H05Rik, Chmp6, Pcyt2, Dcxr, Gm28192, Tex19.1, Sf3b6, ENSMUSG00000111889, Platr19, Gm48227, Gm49957, ENSMUSG00000112890,
Snx13, Gm47012, Gm48182, Strn3, Foxa1, ENSMUSG00000089153, Cdc50b, ENSMUSG00000066457, Gm11042, Fut8, Pigh, Gm47941, Slc8a3, Adam21, Gm8385, D030025P21Rik, Rps6kl1, Gm48561, Gm47394, ENSMUSG00000113102, Efcab11, Rin3, Mir1936, Ppp4r4, Gm18501,
Ccdc85c, Eml1, Degs2, Slc25a29, Mir345, Dio3, Mir1247, Dio3os, Snora28, Mark3, Coa8, Kif26a, ENSMUSG00000095200, ENSMUSG00000102315, ENSMUSG00000102281, ENSMUSG00000095130, ENSMUSG00000095204, ENSMUSG00000106420, ENSMUSG00000105123, ENSMUSG00000113908, ENSMUSG00000097806, ENSMUSG00000114057, Pou6f2, Vps41, Or2b6,
Vmn1r192, Trim38, Slc17a3, Prl2a1, Gm11365, ENSMUSG00000084175, ENSMUSG00000086144, Foxc1, Gm47662, Serpinb9g, Slc22a23, Gm8231, Gm48763, Nrn1, F13a1, Gm18643, Gm47732, Gm47734, Eef1e1, Ofcc1, Gm48571, Mcur1, Gm47728, ENSMUSG00000113458, A330076C08Rik,
Gm23104, Gm47455, Ninj1, Card19, 4833439L19Rik, Arl10, Pcbd2, Gm47071, 4930455J16Rik, Gm47947, Gm47583, Slc35d2, Gm47123, ENSMUSG00000090004, Zfp825, Gm49763, Gpr150, Gm24295, Polk, Gcnt4, Hexb, Lncenc1, Gm48070, Rps18-ps4, ENSMUSG00000114348,
Tmem171, ENSMUSG00000097828, Gm47007, Gm6211, Ercc8, Ndufaf2, Ncf2-rs, Gm3226, ENSMUSG00000093072, Gm18945, Paip1, ENSMUSG00000097148, Ptprg, Atxn7, Slc4a7, Gm48320, Gm48321, Kcnk5, Ppp3cb, 1810062O18Rik, Chchd1, ENSMUSG00000097577, Gm10248, Arf4, ENSMUSG00000090861,
Cacna1d, ENSMUSG00000090305, Dnah1, Gm49217, Gm49270, ENSMUSG00000115745, Mapk8, Anxa8, Gm49024, Gm49192, Gm48939, ENSMUSG00000062081, Tmem260, Gm36146, Rnase11, Gm49076, ENSMUSG00000106481, Trav12-3, Trav16, ENSMUSG00000104658, Traj27, Traj17, Traj16, Cebpe, Bcl2l2,
Gm20521, Khnyn, Gm8971, Ift88, Sap18, Mir3077, Gm33321, Kif13b, Scara5, Ebf2, ENSMUSG00000093744, Polr3d, Mir320, Hr, Kbtbd7, Pcdh8, Gm32455, Pcdh17, 9330188P03Rik, Mir6390, Gm48972, ENSMUSG00000088802, Sox21, Gm27198, Dock9,
Tm9sf2, ENSMUSG00000085615, Oxct1, Card6, Gm17044, Zfp622, Gm49267, Gm49283, Ankrd33b, Sema5a, Snhg18, ENSMUSG00000089072, Rpl30, ENSMUSG00000080408, Abra, ENSMUSG00000115407, Pkhd1l1, Gm9920, Slc22a22, Tbc1d31, Tyw2, ENSMUSG00000116289, Ago2, Gm28113, 9030619P08Rik,
Rhpn1, Eef1d, Tigd5, Gfus, Parp10, Tssk5, Kctd17, Cyth4, Gcat, Gm16576, Apobec3, ENSMUSG00000088219, Mchr1, Gm49444, Aco2, Phf5a, Cenpm, Cyp2d11, ENSMUSG00000098677, ENSMUSG00000075517, Arfgap3, Mirlet7b, Mirlet7c-2, Cerk, Gm22818,
Mapk12, Endou, Tmem106c, Arf3, Gm49437, ENSMUSG00000116506, Spats2, Tamalin, A330009N23Rik, Krt88, Spryd3, Pfdn5, Npff, Hoxc5, Gm15835, 4930562C15Rik, Tekt5, Clec16a, Socs1, Snn, Gm9961, ENSMUSG00000116324, Gm6048, Dvl3, Abcf3,
ENSMUSG00000116922, Tmem41a, Igf2bp2, Rfc4, ENSMUSG00000116733, Adipoq, ENSMUSG00000084439, Ostn, ENSMUSG00000098403, Ppp1r2, Senp5, Nrros, Gm15829, Ccdc14, Stfa2l1, Gm6815, Polq, Zbtb20, Rmp64, Gm17928, Retnlg, ENSMUSG00000087066, Alcam, Zfp654, Gm9584,
ENSMUSG00000102267, ENSMUSG00000088249, Cct8, B130034C11Rik, Gm15965, Gart, Gm49961, ENSMUSG00000097768, Gm49617, Hmgn1, Ripk4, Tiam2, ENSMUSG00000064637, ENSMUSG00000116851, Prdm9, ENSMUSG00000043801, Fpr1, ENSMUSG00000093429, ENSMUSG00000098164, Gm53023, Abca3, ENSMUSG00000116884, ENSMUSG00000117263, Slc26a8, ENSMUSG00000098994,
Fgd2, ENSMUSG00000086534, ENSMUSG00000097305, Zfp871, Phf8l, Marchf2, B3galt4, Pbx2, Stk19-ps1, C2, Gm20481, Vars1, Mir6975, Gm25128, ENSMUSG00000079505, Mrps18b, Ppp1r10, H2-T5, Gm20478, H2-M10.1, Gm20452, Or2h2, Or12d12, Gm49827, Gm25008,
Mir693, Rrp36, ENSMUSG00000102212, Gm36931, Kdm4b, Acsbg3, Pja2, Rab31, Ppp4r1, Gm18961, Epb41l3, Gm9320, ENSMUSG00000117637, Spast, Ltbp1, Gemin6, Slc8a1, Gm19689, ENSMUSG00000117421, ENSMUSG00000095035, 4933400B14Rik, Jcad, Mkx, ENSMUSG00000117356, Gm7523,
Riok3, Zfp521, ENSMUSG00000117627, Wdr33, ENSMUSG00000117650, Ercc3, Ctnna1, 4930471G03Rik, Cystm1, Pcdhga6, Pcdhga8, Gm37165, ENSMUSG00000089983, Dele1, 1700086O06Rik, ENSMUSG00000099024, ENSMUSG00000084959, ENSMUSG00000117780, Gm50457, Gm4221, Gm19519, Rbm22, Slc6a7, ENSMUSG00000097324, Spink13,
Zfp532, Gm50219, 4930503L19Rik, Stard6, Mapk4, Gm9925, Pias2, Gm18978, ENSMUSG00000118301, Gm19062, Gm7447, ENSMUSG00000118373, Gm50209, ENSMUSG00000118152, Yif1a, Pacs1, ENSMUSG00000051133, Ovol1, ENSMUSG00000117861, Pola2, Sac3d1, Dnajc4, Stip1, Cox8a, Tmem223,
Mta2, Gm50181, Tmc1, Gm50379, ENSMUSG00000089993, Cd274, Brd10, Gm50373, Mbl2, Prkg1, ENSMUSG00000114443, Sgms1, Rpl9-ps6, ENSMUSG00000118168, Lipm, A830019P07Rik, Noc3l, Tm9sf3, Arhgap19, Frat1, Slc25a28, Gm50334, Kcnip2, Pitx3, Pdcd11,
Atp5mk, Xpnpep1, 4833407H14Rik, ENSMUSG00000118099, Gm17197, Pnliprp1, ENSMUSG00000110210, ENSMUSG00000092655, ENSMUSG00000087355, Frmd4a, ENSMUSG00000104106, Hnmt, Zmynd19, Noxa1, Ndor1, Tmem203, Gm13358, Egfl7, Snora43, ENSMUSG00000085766, Pomt1, Ciz1, Naif1, 6330409D20Rik, Stxbp1,
Gsn, Strbp, ENSMUSG00000105046, Arhgap15os, Gm23315, Kcnj3, Baz2b, Itgb6, Tbr1, ENSMUSG00000087702, ENSMUSG00000081257, Stk39, Abcb11, Klhl41, Mettl5, ENSMUSG00000085735, Eif1-ps3, Hoxd3, Gm14425, Osbpl6, Gm13944, Gm14463, Ctnnd1, Med19, Tmx2,
Gm28635, ENSMUSG00000077382, Prg3, Or4c117, Or4c12b, Or4c10, Mtch2, Madd, Gm10804, Accs, Alkbh3, Api5, ENSMUSG00000084209, Gm13866, 4930547E08Rik, Lin7c, Emc4, Bahd1, Pdia3, Catsper2, Sord, Hdc, Gm52974, Nphp1, ENSMUSG00000093203,
Gm14011, Itpa, Spef1, Cdc25b, Cds2, Gm14210, Btbd3, ENSMUSG00000085127, Zfp937, Sdcbp2, H13, Cbfa2t2, Gm14227, Spag4, ENSMUSG00000055494, Gm14202, Ppp1r16b, Dhx35, Ift52, Rims4, Cd40, B4galt5, Gm11476, Kcng1, Mtg2,
Rtel1, Abhd16b, Tcea2, ENSMUSG00000103881, ENSMUSG00000102834, Impa1, E2f5, Sirpb1a, ENSMUSG00000096391, Dnajc5b, Gm33051, Bltp1, ENSMUSG00000106000, 2400006E01Rik, Gm37465, ENSMUSG00000103454, Ufm1, Gm5641, Exosc8, Serp1, Eif2a, ENSMUSG00000106553, Gm37256, 4930589L23Rik, Pdgfc,
Ctso, Sfrp2, Cd5l, Gm37584, Mex3a, Hcn3, Slc27a3, Lce1h, S100a10, Celf3, Rfx5, Tmod4, Ca14, ENSMUSG00000064796, Terc, ENSMUSG00000094812, Notch2, Tent5c, ENSMUSG00000053957, Trim45, ENSMUSG00000072381, Olfml3, Gm42696, Gm29572, Ahcyl1,
ENSMUSG00000049231, Gm25592, Gm43109, ENSMUSG00000106455, Gm42777, Arhgap29, Pde5a, Gm43656, Gm43524, Ppa2, Gm43254, Dapp1, ENSMUSG00000064960, Col24a1, Ddah1, Lpar3, ENSMUSG00000103099, Gm2860, ENSMUSG00000064731, Gm11797, ENSMUSG00000106355, Gem, Nbn, ENSMUSG00000083572, Cpne3,
Rmdn1, Coq3, ENSMUSG00000107859, Lyrm2, Rigi, 4933428C19Rik, Gm12391, ENSMUSG00000082008, Gm25637, Il11ra1, Dnajb5, Gm25010, Tln1, Creb3, Hint2, Hrct1, Reck, Fbxo10, Ncbp1, Trmo, Nans, ENSMUSG00000087500, Sec61b, Gm12434, Aldob,
Smc2, Smc2os, Klf4, Gm12530, D630039A03Rik, Gng10, Mup-ps10, Mup19, Mup-ps16, Alad, Gm11481, Gm11480, Gm25391, Col27a1, Gm11228, 6030471H07Rik, Gm12656, Eqtn, ENSMUSG00000052767, Hook1, 9530080O11Rik, Tm2d1, ENSMUSG00000088548, ENSMUSG00000090718, Jak1,
Gm12726, Gm37253, Dhcr24, Gm12850, Czib, Bend5, Faah, ENSMUSG00000082063, Artn, Tie1, ENSMUSG00000080857, Slc2a1, Rimkla, Hpcal4, Rragc, Gm12905, Trappc3, Zmym4, Tmem234, Eif3i, Fabp3, ENSMUSG00000073752, Ythdf2, Gm17300, Phactr4,
Dnajc8, Rpa2, ENSMUSG00000089298, Gpatch3, Dhdds, 1700021N21Rik, Gm15979, Lypla2, ENSMUSG00000066178, Pla2g5, Iffo2, Necap2, Arhgef19, Ddi2, Gm25938, 2510039O18Rik, ENSMUSG00000094320, Casz1, Tnfrsf9, Gm13090, Gm20421, Tmem278, Aurkaip1, Ints11, Cptp,
Krit1, Lrrd1, Abcb4, ENSMUSG00000085352, ENSMUSG00000096832, Pus7, Snhg26, Nos3, Gm16056, Gm43776, Preb, Gckr, Slc4a1ap, Supt7l, ENSMUSG00000106896, Gm43456, ENSMUSG00000106865, ENSMUSG00000072962, ENSMUSG00000095857, Sel1l3, Gm17977, ENSMUSG00000089337, ENSMUSG00000093070, Gm43323, Gm43343,
AU023070, ENSMUSG00000085858, Ugt2b35, Sult1e1, ENSMUSG00000106863, Gm43090, G3bp2, Sdad1, Fam47e, Gm6450, ENSMUSG00000094471, ENSMUSG00000105801, 2310034O05Rik, ENSMUSG00000106438, Lrrc8d, Gm43423, Fbrsl1, Gm42596, Pus1, Gm42780, Cryba4, Dao, Alkbh2, ENSMUSG00000086368, Gm26411,
Fbxw8, ENSMUSG00000082365, Tbx3, Ddx54, Rita1, Hectd4, Gm43420, Gm15846, Setd1b, ENSMUSG00000094664, Gm15857, Gm24840, Dhx37, Gm43752, Stx2, Nipsnap2, Chchd2l2, Gm43483, Gm42992, Lat2, Mir25, Mir106b, Mir93, ENSMUSG00000106127, Gm43195,
Snx8, Eif3b, Fscn1, Daglb, ENSMUSG00000097287, Gm15708, Smurf1, Gpr12, Pomp, Alox5ap, ENSMUSG00000107164, Gm24630, Gngt1, Col28a1, Mios, Gm44129, Asz1, Lsm8, ENSMUSG00000106874, Gm42584, Tmem229a, Arf5, 1700012C14Rik, Cpa5, Gm43800,
Lrguk, Gm26807, 5830405F06Rik, Gm37527, Tas2r135, Gm17472, Gimap9, Tmem176a, Tmem176b, Ccdc126, ENSMUSG00000099068, 5730596B20Rik, Chn2, Crhr2, Lancl2, Vmn1r21, Igkv1-135, ENSMUSG00000106187, Igkv4-58, Igkv12-46, Chmp3, ENSMUSG00000107406, Atoh8, ENSMUSG00000107610, M1ap,
Loxl3, Dok1, 1700003E16Rik, Wdr54, Dctn1, Dusp11, Gm44941, Gm28720, Gm43936, Gm44292, Gm44036, Gm44265, Mcm2, Gm45216, Gm22840, Suclg2, Rybp, Rpl36-ps12, Ttll3, Sec13, Syn2, ENSMUSG00000097486, Rassf4, Gm29509, Rasgef1a,
Lrtm2, Pex26, Mfap5, Gm43971, Dyrk4, ENSMUSG00000076327, Klrb1b, Gm44511, Clec2i, BC035044, Gm47861, Clec12b, Klra3, Tas2r105, Gm5886, Etv6, Smco3, Arhgdib, Strap, Slco1a5, ENSMUSG00000085658, Stk38l, Bmal2, Mrps35, ENSMUSG00000107526,
Gm29708, Lair1, Leng8, D030047H15Rik, Gm16306, Smim17, ENSMUSG00000098900, Rnf225, Sult2a1, Gm45409, Zc3h4, Nanos2, Fbxo46, Gm23099, Apoc1, Apoe, Xrcc1, Phldb3, Prr19, Lipe, 4732471J01Rik, Mia, Gm21983, Gm20479, Pld3,
2310022A10Rik, ENSMUSG00000108592, Fxyd1, Chst8, Klk1b1, 1700028J19Rik, 2410002F23Rik, Gm26247, Gm28496, Pold1, Scaf1, Nosip, Gm15700, Mrgpra9, Gm45001, Gm45235, Gm44616, Gm15888, ENSMUSG00000077191, Gm38393, Snrpn, Snurf, ENSMUSG00000097981, Gm34664, Gm44690,
Gm44946, Gm44813, Gm7580, ENSMUSG00000052629, ENSMUSG00000059146, Prc1, Hddc3, Man2a2, Rps17, Ap3b2, 2900076A07Rik, Mex3b, Gm45039, ENSMUSG00000065875, Or2at4, ENSMUSG00000083121, ENSMUSG00000110301, Trim68, Or52s1, Or51q1, Or52f1-ps1, Trim30c, ENSMUSG00000082084, Or52e7, ENSMUSG00000109609,
Smpd1, Mrpl17, Or5p51, Dennd5a, ENSMUSG00000108359, Gm45792, Ubfd1, Ears2, Gm26974, ENSMUSG00000045928, Rabep2, Sh2b1, Gm25579, Gm44855, Pagr1a, Pagr1b, ENSMUSG00000064429, AI467606, Zfp668, Prss36, Armc5, Rusf1, ENSMUSG00000093125, Hmx3, Spef1l,
Paox, Or12j3, Or12j5, Ifitm3, Lrrc56, Ifitm10, Cd81, Stxbp2, Trappc5, Gm45231, Mir7654, Gm44956, Gm15353, Rasa3, Champ1, Gm24231, Gm21811, ENSMUSG00000097042, Gm39147, ENSMUSG00000084543, 1700047A11Rik, Gm45267, Rnf122, Ppp2cb, Ubxn8,
ENSMUSG00000097442, Gm38414, Gm45690, Zdhhc2, Pdgfrl, Mtnr1a, Cldn22, Spata4, ENSMUSG00000089708, Pbx4, Gatad2a, Ell, Mvb12a, Zfp961, Nwd1, Rbmxl1, Gab1, ENSMUSG00000109587, D8Ertd738e, Ier2, ENSMUSG00000003812, Zfp791, ENSMUSG00000084895, Dnaja2, Cnep1r1,
Brd7, Ces1a, Polr2c, Adgrg5, Cfap263, Gm45702, Gm45422, ENSMUSG00000110630, Ces2h, Ces3a, Tmem208, Fbxl9, Cenpt, Nrn1l, Cyb5b, Fcsk, ENSMUSG00000084808, Gabarapl2, Mphosph6, ENSMUSG00000074065, Banp, Gm27011, Gm45353, Acsf3, Gm39271,
Spata2l, Tubb3, Rhou, 4732419C18Rik, Gm45866, Gm10718, 1700012B09Rik, Med17, Fbxl12os, Gm48069, Fdx2, Gm49373, Tyk2, Cdkn2d, Elof1, Herpud2, Gm29642, Gm8031, Vps26b, Ncapd3, Nfrkb, Gm3331, St3gal4, 4930581F22Rik, Slc37a2,
Gm48081, Nrgn, Or8g50, ENSMUSG00000064791, ENSMUSG00000095118, Mir100, Mirlet7a-2, Gm48784, ENSMUSG00000111726, Sorl1, Pou2f3, Gm47255, ENSMUSG00000110972, Bud13, ENSMUSG00000110864, Nxpe1-ps, Dlat, Cryab, Hspb2, Pou2af1, ENSMUSG00000087801, Gm7435, Cplx3, Cyp1a1, Tbc1d21,
1700072B07Rik, Cd276, Neo1, Bbs4, Hexa, ENSMUSG00000084540, Cln6, Aagab, Iqch, Lctl, ENSMUSG00000095892, Dapk2, Aph1b, Gm22145, Vps13c, Ccnb2, Aldh1a2, Gm7265, Unc13c, Gm24141, Gm34829, Gsta4, Gm47430, 4930554C24Rik, Ankrd34c,
Gm37477, Gm16262, Pls1, Gm37962, Ppp2r3a, Gm28979, ENSMUSG00000100346, Gm47575, Zmynd10, Slc38a3, Gm38366, Gm23034, Trex1, Kif9, Klhl18, Lrrc2, Mlh1, Epm2aip1, Trim71, Dync1li1, Gm16295, Myd88, Gorasp1, Ttc21a, Csrnp1,
ENSMUSG00000111639, ENSMUSG00000111720, Gask1a, Zfp105, Gm47159, Scp2-ps2, ENSMUSG00000082757, Chst7, Uba1, Syn1, Akap17b, C1galt1c1, Xiap, Igsf1, L1cam, ENSMUSG00000084831, ENSMUSG00000088335, Tab3, Mageb18, Pcyt1b, Gm5402, Zc4h2, Las1l, Stard8, ENSMUSG00000073051,
ENSMUSG00000082383, Cox7b, Hdx, Gm24831, Srpx2, Cstf2, Nox1, ENSMUSG00000065719, Gm15012, Rbm41, Gm15077, Col4a5, Chrdl1, Huwe1, Rps6ka3, Pdha1, Nhs, Ap1s2, Mrpl15, Arfgef1, Gm38178, Tram1, Gm36947, Rdh10, Gm37315,
Gm24171, Gm28064, Efhc1, B3gat2, Gm9458, Lgsn, ENSMUSG00000082159, Prim2, 1700001G17Rik, Imp4, Ptpn18, Plekhb2, ENSMUSG00000077939, Unc50, Coa5, Tsga10, Gm26805, ENSMUSG00000041878, ENSMUSG00000101395, Tpp2, Gulp1, Gm28906, Dnah7b, Gm37393, Gm8419,
Gls, Gm37382, Aox4, Gm20257, ENSMUSG00000089093, Gm26287, Gm28981, Gm28982, Fzd5, Gm38218, ENSMUSG00000103307, Abca12, Igfbp2, Teshl, Mir375, Gm15841, Gm15181, Stk11ip, Sgpp2, Mff, ENSMUSG00000097564, Gm15433, Itm2c, Spata3, Gm38365,
ENSMUSG00000095942, Gm5832, Trpm8, Asb1, Gm29099, Thap4, Atg4b, Gm37171, 1810006J02Rik, Gm37219, ENSMUSG00000101224, Celrr, Mgat5, Tmem163, Ccnt2, 2900009J06Rik, ENSMUSG00000099760, Yod1, ENSMUSG00000086706, Slc45a3, Adora1, Ptpn7, ENSMUSG00000104366, ENSMUSG00000096432, Ptprc,
Gm37101, Nek7, ENSMUSG00000099808, Uchl5, Ro60, Rgs2, ENSMUSG00000101661, Tsen15, Npl, Rgsl1, Brinp2, Gm4953, Rabgap1l, Snord78, Gm37273, Gorab, Scyl3, Selp, Atp1b1, Gm36972, Gm26665, Gpa33, Ildr2, Gm37904, Mir6347,
Mir6348, Uhmk1, 4930500M09Rik, ENSMUSG00000096547, Dusp12, Gm26620, ENSMUSG00000099119, Slamf7, Cd48, ENSMUSG00000103083, Ncstn, Copa, Ifi208, Gm18752, Gm37306, ENSMUSG00000086350, Itpkb, Pycr2, Capn2, Susd4, Tlr5, Aida, Brox, Gm52958, Gm38093,
1700023G09Rik, Gm37896, Gm38315, Kctd3, Cenpf, Gm30932, Gm31373, Flvcr1, Plxna2, Mir29b-2, Gm37887, Ppp1r14c, ENSMUSG00000082247, Gm10945, Lrp11, Nup43, Lats1, Ust, Gm48749, Gm48748, Gm48753, ENSMUSG00000053980, Gm48280, ENSMUSG00000089023, Gm48854,
Arfgef3, Gm32926, Map7, Rpl32l, ENSMUSG00000110967, ENSMUSG00000097352, Raet1d, Ccn2, ENSMUSG00000112371, Gm8681, Tmem200a, Gm18507, Tpd52l1, Gm47845, Sult3a2, Rsph4a, ENSMUSG00000111876, Gm18252, ENSMUSG00000111877, Gm32411, Fig4, Ak9, Crybg1, ENSMUSG00000075162, Gm47389,
Gm47392, Rps19-ps10, Pkib, LOC100504180, Pla2g12b, Ddit4, Unc5b, Gm48074, Hk1, Hk1os, Gm48353, Rufy2, Dnajc12, Lrrtm3, Gm32255, Gm47078, Ccdc6, Gm48025, Gnaz, Gm48148, Slc5a4a, Slc19a1, ENSMUSG00000112641, ENSMUSG00000099247, Spmap2,
Madcam1, 2310011J03Rik, Adat3, Scamp4, Btbd2, Tmprss9, ENSMUSG00000112110, Zfp938, Gm4924, Tdg, Gm47561, ENSMUSG00000111609, Gm47362, Gm47363, Prdm4, Ascl1, Parpbp, Gm17980, Mybpc1, ENSMUSG00000065005, Mir1251, ENSMUSG00000089146, Gm48882, Mrpl42, Nudt4,
ENSMUSG00000096486, Gm10754, Pawr, Nav3, E2f7, Glipr1l1, ENSMUSG00000112513, Ifngas1, Gm47461, Gm33677, Gm47480, Cand1, Wif1, Gm4478, Gm48827, Gm4178, Stac3, Ikzf4, Rdh5, ENSMUSG00000082658, Gm11958, Rhbdd3, Kremen1, Polm, ENSMUSG00000077524,
ENSMUSG00000083553, Gm12045, ENSMUSG00000093168, Gm20456, ENSMUSG00000086439, Gpr75, Mpg, Gm12110, Fgf18, Npm1, Lcp2, Spdl1, Slit3, ENSMUSG00000084307, Med7, Or2y16, Or2y1, ENSMUSG00000082545, Grm6, Mir7671, P4ha2, Lyrm7, Gm12247, Or2ak5, Mief2,
Mir5100, Gm26964, Gm55648, Zswim7, Ttc19, Pigl, ENSMUSG00000085762, Cdrt4os1, Cox10, ENSMUSG00000087497, Elac2, Map2k4, Rpl26, Tmem95, Spag7, Zfp3, Med31, 4930563E22Rik, Xaf1, Ncbp3, Rtn4rl1, Serpinf2, Crk, Rflnb, ENSMUSG00000024205,
Blmh, Gm45027, ENSMUSG00000077442, Dhrs13, Dhrs13os, Nlk, Gm23219, Gm44787, ENSMUSG00000070354, Evi2a, Mir365-2, Gm11418, Slfn9, ENSMUSG00000081449, Wfdc21, ENSMUSG00000085044, Chct1, Mir5110, ENSMUSG00000080823, Vmp1, Ptrh2, Rnf43, Mpo, Gm15892, Coil,
Stxbp4, Gm11498, Eme1, Gm11521, Phospho1, Gngt2, Hoxb13, Hoxb6, Hoxb3os, Cbx1, Osbpl7, Gm11574, Mir7235, ENSMUSG00000082715, ENSMUSG00000098827, Erbb2, Gm14193, ENSMUSG00000086163, Rnd2, ENSMUSG00000065820, Meox1, Grn, ENSMUSG00000084375, Eftud2, Dnaaf19,
Mir6931, Arhgap27os3, Dcaf7, Cd79b, Bptf, ENSMUSG00000099630, Gm11697, Cog1, Trim47, Foxj1, ENSMUSG00000056032, Dnah17, Enpp7, Cbx2, Eif4a3, Baiap2, Gm11767, 0610009L18Rik, Actg1, Mir6935, Hmga1b, Sectm1a, Gm11791, Foxk2, Gm11866,
Qtgal, ENSMUSG00000112615, Ldah, Matn3, Ttc32, Gm48792, Kcnf1, ENSMUSG00000113616, Bcap29, Pik3cg, Twist1, Gm47859, Gm18954, Foxg1, Scfd1, Hectd1, Prps1l3, Clec14a, Pnn, Gm22673, 9330151L19Rik, Gm49383, Gm48695, F730035M05Rik, ENSMUSG00000114005,
ENSMUSG00000114028, Daam1, Mir5101, ENSMUSG00000111932, Atp6v1d, Eif2s1, Tmem229b, Exd2, Mir3067, Batf, ENSMUSG00000075973, ENSMUSG00000106297, Irf2bpl, Tmed8, Samd15, Gm18615, Gm18631, ENSMUSG00000080680, ENSMUSG00000084566, ENSMUSG00000106091, Gtf2a1, Gm47346, Ttc8, Psmc1, Nrde2,
Calm1, Trip11, ENSMUSG00000093579, Lgmn, Gm47042, Asb2, Ifi27, ENSMUSG00000021101, Ccnk, Evl, Yy1, Gm34220, Gm3379, 3110009F21Rik, Ppp1r13b, Ighj2, Ighj1, Ighd4-1, Ighv14-4, ENSMUSG00000095923, ENSMUSG00000102535, Ighv1-56, Ighv1-62-2, Ighv1-68, Ighv1-78,
ENSMUSG00000105757, Ighv1-84, ENSMUSG00000105984, Gm48618, Sp4, ENSMUSG00000088475, Gm48888, Gm30239, ENSMUSG00000096198, Nid1, Cdk13, Gm48754, ENSMUSG00000113688, Or2b28, Zkscan4, H1f5, H4c18, 4933404K08Rik, Slc17a4, H2bc1, ENSMUSG00000105874, Gm11340, ENSMUSG00000095744, Prl5a1, Hus1b,
Gmds, ENSMUSG00000113965, Gm48073, Gm11382, Serpinb1b, Serpinb6a, Psmg4, ENSMUSG00000088573, Ppp1r3g, ENSMUSG00000114647, Gm48770, Gm48769, ENSMUSG00000114746, ENSMUSG00000100022, Gm47753, Ssr1, ENSMUSG00000114638, ENSMUSG00000114866, Slc35b3, Elovl2, ENSMUSG00000114247, Nedd9, ENSMUSG00000114585, ENSMUSG00000085759, ENSMUSG00000095255,
ENSMUSG00000112983, 5033430I15Rik, Atxn1, Cap2, ENSMUSG00000114752, 4931429P17Rik, Gm48052, Shc3, Ror2, Rgs14, ENSMUSG00000114229, Macroh2a1, Fbxl21, Rmi1, ENSMUSG00000114234, Gm48500, ENSMUSG00000114452, ENSMUSG00000093874, ENSMUSG00000095111, ENSMUSG00000076246, Zfp935, ENSMUSG00000096098, Gm47387, 1700024I08Rik, Gm47513,
Gm47194, F630042J09Rik, Zfp595, Zfp459, Zfp738, D730050B12Rik, Nkd2, ENSMUSG00000113274, Tppp, Gm15912, ENSMUSG00000077337, ENSMUSG00000081816, Atp5c1-ps, Gm55122, Mir9-2, ENSMUSG00000102969, Tmem161b, Edil3, Zcchc9, Zfyve16, Poc5, Hmgcr, ENSMUSG00000097932, Ankra2, Utp15,
ENSMUSG00000114689, Map1b, Smn1, Rad17, ENSMUSG00000078941, Cenph, 4933416M06Rik, Cd180, Gm24527, ENSMUSG00000114475, 1700006H21Rik, Mir582, Gm48534, Gpbp1, Gm15287, ENSMUSG00000085204, Gm47850, Mtrex, Dhx29, Esm1, Gm47479, Ndufs4, 4833420G17Rik, Abhd6, Fhit,
Gm48603, Top2b, Dnajc9, Anxa7, Usp54, ENSMUSG00000099966, Gm32224, Il17rd, Ccdc66, ENSMUSG00000114482, Gm18760, Stimate, ENSMUSG00000115523, Frmpd2, 4930503F20Rik, Mmrn2, Gm48953, Rgr, ENSMUSG00000114782, ENSMUSG00000090249, ENSMUSG00000072599, Gm49364, Gm49123, Gm49124, Gm15221,
Gm49134, Or4k5, Parp2, Rpph1, Vmn2r-ps110, Trav4-1, Trav4-4-dv10, Trdv1, ENSMUSG00000089469, Traj34, Traj33, Traj32, Traj22, Traj21, Or6e1, Haus4, ENSMUSG00000064742, 4931414P19Rik, Zfhx2, Nrl, Nfatc4, Mcpt4, Ctsg, ENSMUSG00000101797, Sgcg,
1700109G14Rik, Gm47953, Gata4, Prss55, Zfp395, Bnip3l, ENSMUSG00000098365, Chmp7, ENSMUSG00000114316, Gm4240, Xpo7, Nudt15, Lrch1, ENSMUSG00000115625, Gm48955, Rgcc, ENSMUSG00000093684, Pcdh9, ENSMUSG00000098772, Gm48937, Dzip1, Stk24, Gm49071, ENSMUSG00000115093, Gm7666,
Gm2245, Slc1a3, Lmbrd2, Skp2, Ugt3a2, Gm2611, ENSMUSG00000091194, Fbxl7, Trio, Ropn1l, Gm49208, Gm49284, Tspyl5, Erich5, BC048602, ENSMUSG00000115829, Snx31, Gm49282, Gm3362, Gm16291, Zfpm2, Gm49524, Gm18531, Colec10, Col14a1,
Zhx1, Gm29394, Klhl38, ENSMUSG00000084485, ENSMUSG00000061490, Rnf139, Gm49356, Zfp572, Sqle, Gm7086, D030024E09Rik, Gm17035, 1700012I11Rik, Trappc9, Dennd3, Gm28069, Zc3h3, Gm9568, Ccdc166, Eppk1, Ppp1r16a, Gm17271, Apol7a, Apol9b, Elfn2,
Card10, Lgals1, Eif3l, Nptxr, Mir5113, Ndufa6, ENSMUSG00000075511, Parvb, Gm22890, ENSMUSG00000093831, Plxnb2, ENSMUSG00000109770, Pced1b, Kansl2, Adcy6, ENSMUSG00000087991, Asic1, Gm17349, Gm18890, Larp4, Higd1c, Gm35853, Krt90, Gm49426, Gm49434,
Eif4b, Igfbp6, Nmral1, Smim22, Tnp2, Gm49960, ENSMUSG00000115911, Rrn3, Gm15806, Gm15868, Cebpd, Thap7, Gm49785, Gsc2, Gm49580, Dgcr6, ENSMUSG00000097945, Eif2b5, Gm49745, Gm49744, Alg3, Eef1akmt4, Eef1ece2, Ece2, Magef1,
Vps8, Dgkg, Gm30505, ENSMUSG00000087605, Gm49404, Gm15743, Gm46560, Rnf168, Pdia5, Cstdc4, Gm10913, Csta3, Csta2, Cstdc5, Gm15845, ENSMUSG00000079595, ENSMUSG00000095033, Stfa2, Gm49652, Gm49605, Nr1i2, Gm15953, Timmdc1, Igsf11, Gm9968,
Cd200r4, Phldb2, Gm15638, Gm25723, Zbtb11, Cldnd1, 1700022E09Rik, Nsun3, Gm49621, 4930453N24Rik, Chmp2b, Gm49660, Gm49587, Mir125b-2, ENSMUSG00000102854, Gm49603, Gm2349, Gm38477, Cldn8, Paxbp1, 4931406G06Rik, Ifnar1, Itsn1, Gm49725, Cbr1,
Fam3b, Gm4829, Gm8376, ENSMUSG00000096780, Dynlt1c, Gm49632, ENSMUSG00000116860, Slc22a3, 4930474M22Rik, Gm7513, ENSMUSG00000117013, Amdhd2, Abca17, Dnase1l2, Mlst8, Nherf2, Ndufb10, Meiob, Clcn7, Cacna1h, ENSMUSG00000076274, Pigq, Prr35, Gm16580, Smim29,
Def6, Fkbp5, ENSMUSG00000087693, ENSMUSG00000089622, Tff1, Wdr4, Gm50103, Sik1, ENSMUSG00000117347, Zfp563, Angptl4, Daxx, Gm50037, H2-K2, AA388235, H2-DMb2, H2-Ab1, Apom, H2-Q1, H2-Q5, Dhx16, Mir1894, 2410137M14Rik, Ubd, Or10al4
